Organism: Homo sapiens
Source: Enrichr library Panther 2016
Set type: genes taking part in a curated pathway
Resource: http://www.pantherdb.org/pathway/

Genes (9):
NME2 CAD CTPS2 NME4 NME1 CPS1 DHODH NME3 CTPS1

Gene list: De novo pyrimidine ribonucleotides biosythesis Homo sapiens P02740
